# abnormally localised pancreas

Organism: Xenopus laevis
Source: Xenbase phenotype annotations

An abnormally localised pancreas.

Genes whose perturbation gives this phenotype (2):
- ctnnb1.L (catenin beta 1 L homeolog): mRNA injection PMID:17507400
- ctnnb1.S (catenin beta 1 S homeolog): mRNA injection PMID:17507400

Identifier: XPO:0126684
Synonyms: abnormal position of pancreas
